# LYPD1

Organism: Homo sapiens
Source: Enrichr library BioPlex 2017
Set type: proteins that physically interact with the named protein or belong to its complex
Resource: http://bioplex.hms.harvard.edu/

Genes (19):
VWDE COL6A1 ZNG1A SPINK7 ZNF146 SPSB3 TUBA1A RAB6B PTPRK EOGT NPTX1 TUBA4A ASAH1 COL6A2 TUBB8 LRP11 HSPA5 PCSK5 WNT5A
